RNA-binding protein and cell line: KHSRP K562 (part 1 of 2)
Species: Homo sapiens
Database: ENCODE eCLIP, as collected in the RBP Gene Set Collection v1.0
Content: genes whose RNA carries reproducible eCLIP peaks of the protein in the named cell line

Bound RNAs (3740):
PRPF40A, PURA, INTS7, PPP4R3A, TGFBR1, EP400P1, ATP5MK, AARS1, IFRD1, ZFAND6, TRIM23, TAF9, MSL2, CDC6, SPTA1, TRRAP, HSF2, IPPK, KRR1, PSMA3, BRD10, RNF213, PTS, RPL14, CABIN1,
ADGRV1, IKZF1, KDM2A, IQGAP1, NFAT5, RINT1, MRPS35, SPCS2, FASTKD2, NUFIP2, SHQ1, KPNA5, AKT2, NRF1, PIGG, PDZD8, FXR1, RPS13, SUB1, POM121C, FARP2, WDR48, UMAD1, BMI1, CNIH1,
SLC71A3P, ARMC8, YTHDC1, SLC38A4-AS1, SCARNA7, RPS24, SERINC3, FKTN, ZDHHC6, TSNAX, RFC4, SSU72, PDIA5, NMNAT3, TMPO, DNAJC10, HNRNPUL2, ASXL1, ATL2, NFIA, GPCPD1, MEIS2, STIP1, PMS2P3, GNGT1,
SMARCC1, AKR1E2, RBM4, ETFA, YWHAE, PDE8A, UBE2B, NCBP1, BTNL9, KIF2A, DPY19L4, CFH, ALG9, ZNF215, BMS1P4, CDK6, AEBP2, PSMD12, E2F8, C3orf38, WDR43, ZNF852, SSR3, ELOC, ABCB10,
ANAPC1, TRIM24, MAP4, SPTBN1, TPTE, SLC35B3, SIK3, RSKR, TAF1D, PDSS1, IPO5, AFG3L2, NCBP3, LMO7, ALDH1A2, GLRX3, PITPNB, SRBD1, PARG, H2BC11, MBNL1, STAM, KANSL2, CDC27, PPA1,
LAMTOR3, RNGTT, PLAA, DNAJC1, SLAIN2, EFCAB14, UBAP2L, LINC01355, SMURF1, RPN2, SGO2, GID8, GLCCI1, DENND6A, C18orf54, SORBS1, H2BC6, UCHL3, CCZ1B, PROSER1, RBSN, BLOC1S5-TXNDC5, LRRFIP2, BRD7, HNRNPAB,
CAP1, MYO9A, PSMG1, CCDC144NL-AS1, HAUS6, EED, VPS13D, USPL1, ZNF655, SSBP1, MTRR, CCDC186, NFYA, WDR41, TARS2, VPS37A, LINC02428, PTPN2, KCNH2, NACA, LINC02882, LTV1, EWSR1, INO80, RPS18,
SON, MTM1, ZNF507, ARV1, CSTF2, G3BP2, COMMD3, PTAR1, TOR1AIP2, LPGAT1, LINC01203, ZNF652, SEC16A, ATAD2, MSH6, OTUD6B, CDK5RAP3, NDUFS6, UBE2N, ING3, BLTP1, HERC2P9, GABPB1-AS1, GUSBP18, TBL1XR1,
SLC25A32, KIF3A, RBM28, POMP, ELAPOR2, SLC9D1, ARHGAP21, MRPS31, CNOT9, BUB1B, RSBN1, CYB5R4, OSBPL8, TMEM248, LMAN1, RPS10-NUDT3, FBXW7, UBE2V1, CUX1, CDC16, CAPN7, GTF2H1, STRBP, LAMTOR5-AS1, EXOC1,
ADARB1, SLC18B1, PSMA2, ZC3H18, NEIL3, MAT2A, FRYL, IGF2BP3, LARP4B, BTF3, SLC71A2, TMOD1, GTF3C2, NOAZFP, UBE2F, CLEC16A, LINC01118, FAM13B, BMS1P1, CDK19, SEC23A, MAGI3, PTGES3, DIP2A, ABCA11P,
MRPL42, MIPOL1, LINC03000, CDS2, ARHGEF6, TMEM184C, FAT1, MARCHF8, USP32, EXOC5, UNC50, STAM2, ZC3H11A, CCT6A3P, ZFYVE21, CAST, FER, SPIN1, ANKFY1, APRG1, COPB2, LRCH4, SAXO6, BARD1, EP300,
ZGRF1, CARD18, RPS7, AHCYL1, EIPR1, ANKRD17, PTCD1, NUDCD1, TBCK, FBXO7, TOPBP1, DDHD1, PEDS1-UBE2V1, SNHG15, ASXL2, PPWD1, RAB12, BIRC2, TROAP, JAK1, CETN3, FAM13A, TMEM245, FIRRE, UXS1,
KLHDC10, DLAT, YIPF4, STK26, ATF7-NPFF, SUGP2, RBM41, MBNL2, STAT5B, WRN, PACRGL, CCDC91, PIBF1, CCDC93, CRKL, EEF1AKMT2, ZNF529, SETD5, MXI1, ALG11, USP45, PUM1, ATAD5, HEMGN, RRP1B,
YARS1, UBE3A, UBE3D, GTF3C2-AS2, MIR3667HG, SNRNP48, URGCP, CCNY-AS1, WDR20, CENPF, SNIP1, STRAP, TRAP1, SELENOT, MED14, CTNND1, IMMP1L, SHTN1, TGOLN2, DRC8, ZNF770, AREL1, PCMTD2, RPL5, TSPYL4,
GIT2, EHMT1, CTDSPL, WDR70, PIGK, DNAH8, PPIL4, WBP11, SATB2, RBMX, MED6, SLC4A7, YES1, LIX1-AS1, FOXJ3, NUP160, THOC2, RPS27A, XPO5, NARS1, MGA, CRYGS, UBE2Q2, DR1, EEFSEC,
ZBED4, UTP11, ASB1, DENND1B, INTS12, INPP5B, ESYT2, UBLCP1, LIMS1, HERC3, KLHL12, KBTBD11-OT1, ZRANB1, DYNC1H1, APTX, EMSY, MLXIP, ARAP3, RPS26, BUB3, AFTPH, TLK2, TMEM161B, ABCB7, DPY19L1,
ARHGEF7, TRPC6P2, SNX14, MRTFB, SNHG4, FRS2, IPO11, ZNF100, CLASP2, UBE2E3, RBAK, PCF11, ABCE1, SLC25A40, STAG1, STEAP1B, ELF1, USP24P1, SQLE, SGMS1, VPS50, RSRC1, THUMPD3, GCC2, TNPO1,
ERMAP, SENP6, PSMA3-AS1, CEP290, PPP3R1, ZNF695, SH3BP5-AS1, DNAJC9, STX3, SEPTIN7, TCFL5, DNAH14, CSNK1A1, STAT5A, DPP8, KIF2C, RASSF3, NSUN6, NAA50, KAT2B, MMS19, RHOH, MCM3AP, SECISBP2, SLC2A13,
ZBTB41, SASS6, FARSB, NFATC3, RHOXF1, LONP2, ACAD9, RAI14, ERI2, HDDC2, RB1, CTPS2, NCAPD3, ANAPC10, PHF2P2, PPP1R12A, CARNMT1, IDH3A, REPS1, UGGT1, EIF2AK4, KANSL3, POLR3A, PAPSS1, CMIP,
HNRNPDL, TBL1X, HMGN2, ATP6V1C1, TMEM147-AS1, BLTP2, ATXN2L, EIF4G2, TIA1, PPP6C, TXNIP, LMLN-AS1, DYNC1LI2, KIFBP, PRDX1, TMEM126B, PHOSPHO2, EXOSC8, RPL9, ISY1-RAB43, SP4, ANK3, SETD3, CUL3, USO1,
SUZ12, RACGAP1, B3GNT2, NSDHL, VEZT, GTF2A2, LINC00839, ZFP91-CNTF, EIF2D, RYBP, TBK1, TTC7B, ARGLU1, TOP3A, MARK3, ARL8B, ELL2, SCLT1, UVRAG, EEF1A1, FRG1GP, TATDN1, DCAF5, TAF4, NDUFV2,
CEP44, NOL10, EFL1, WDR4, ACAP2-IT1, MARCHF3, LINC01399, UQCRC2, MRPS25, DKC1, RPL10, PHF10, SPC25, SFT2D1, PPIG, HSP90B1, LBR, DTNBP1, SRSF6, ARK2N, STX7, PARP12, NOC3L, CACUL1, POLR3E,
CIAO2A, ALG6, COG3, MACF1, ZNF808, ATF7, SSB, ZNF731P, ARNT, MECP2, SCAI, WDSUB1, WT1, DUS2, DCHS2, XPO7, GMPS, ASH1L, SLC5A3, FNBP4, SRP72, RBBP5, COA1, RALGAPB, PARGP1,
TXNL1, PPM1D, EREG, HNRNPA1, MRPL16, BAGE2, LRRC8B, BIRC6, SEH1L, MLH3, EMC2, RCC2, ADIPOR1, MRPL15, PWWP2A, ATOSA, RCL1, ASMER1, MTHFD2, ARHGAP5, TTC8, AIFM1, ARMH4, SPATS2, GTF2H3,
KLC1, TSLIG1, BRCC3, RAF1, TAOK1, RNU6-661P, DCTN4, STXBP1, RSRC2, CCDC12, MARCHF7, TRMT1L, HNRNPA0, STX18, PCM1, RBM3, XPO6, ATP5F1C, PRELID2, ZEB2, NAE1, MTHFD2L, KDM7A, ELMOD2, PCYT1A,
ABHD16A, PI4KA, FBXO8, APAF1, DMXL1, SPEN, MTRF1, MIR16-2, CENPK, FUS, HYCC1, TMEM168, ZNF281, DUT, SPN, GMCL1, ZMYM4, DIAPH3, RPL7, DPH5, GRB2, STING1, KIF23, BMS1, HSPA4L,
TTN-AS1, FNDC3A, AKAP9, RPL30, ABCD3, MAGI1, GABRE, FXYD5, TTBK2, PKM, FBXO10, NSD3, MORF4L2, MICAL3, PPP1CB, C1orf52, CHUK, PANK2, VPS37B, WDR37, MEIOB, PIK3C2A, SKI, CCDC18, MCTS1,
CAMKMT, PTBP3, SLC38A1, SKP1, RHBDD1, MASTL, TAX1BP1, NDUFV3, ZNF678, MNMIP1, UBE2D2, PHF20, GATA2, GYPC, PPP6R3, CLYBL, TEX10, SLF2, FASTKD1, PRR4, TM2D3, COG5, ROR2, ODR4, PSMD2,
BRIP1, MAP3K5, SMAP2, RBM27, DENND4A, XACT, AXIN1, HNRNPH3, CCNT1, CENPH, ARF4, SYF2, LMBRD2, NKTR, SAFB, MAPK8, CCNT2, KLHL22, EXOSC9, FAM120B, PTPN12, STRN3, DGCR2, SND1, PTPRJ,
STON2, GALNT7, SYNRG, MSANTD2, NFE2L2, RRP15, CCNB1, CDC42, SENP5, NUCKS1, ACVR1, RRAS2, KDELR2, ZNF670-ZNF695, MPP1, POU6F2, ANKRD20A21P, ERCC6, RRP36, ARL6IP6, ELOVL5, RNF31, SPRED1, KIAA0586, COX7C,
EMC8, NEMF, PRCP, PDIA6, SEC22C, WWC2, ZNF410, MIR19A, BIVM-ERCC5, RPL37A, ZHX1, JPX, REDIC1, HEATR1, TTC3, EXOC4, USP47, PABIR2, TRAPPC13, UCHL5, USF2, RPL4, ALAS2, LNPEP, ORC6,
MIER2, AVL9, UBA3, FKBP14, THUMPD1, FUBP3, LRCH2, RPL6, SENP1, ILRUN, DOCK11, PIK3C3, RPL7A, TCEA1, MCM7, SS18, SP140L, PLD5P1, PARAIL, EPCAM, RIF1, RIOK1, ST13, ADD2, TXNDC16,
CDK13, COPS3, PDXDC2P-NPIPB14P, ANXA11, LRCH3, SMC6, KIF21A, ANKHD1-EIF4EBP3, PHF20L1, SRPK2, MFF, SPRED2, TRPC1, PPP2R1B, RPS25, CHASERR, RFX3-DT, DLEU2, EIF2B3, PIGF, H3-3B, ARHGAP18, H2AZ2, RAB2A, CHMP4BP1,
MRPS31P5, HLCS, DIMT1, GTF2I, DNM2, GP6-AS1, MAPK1, FN3K, SHB, HLTF, TMLHE, RAB28, AGPAT3, LINC01089, OPA1, PACS2, TICRR, AHCTF1, KBTBD2, PLAGL1, GLG1, CORO1C, CCDC47, RHOF, LRIG2,
LCOR, MBOAT2, TRA2B, UBE2G2, AKAP8L, TAF1, STT3A, SLC22A5, BCR, TMEM131, ZNF746, PPIH, EYA3, ENOSF1, ATP13A3, LYPLA1, CBFB, USP49, HERC2P2, ZSCAN12, CCT2, PITX1-AS1, MACIR, PSIP1, FBH1,
R3HDM1, NPEPPS, BBX, TMEM39A, BPNT2, ABCC5, SERBP1, POC5, TMEM263, TMSB4X, UBA2, XRRA1, CERS6, CAV2, ADSS2, AFF1, ZNF767P, PRKCI, CTDSPL2, CCDC66, BNIP2, ZNF512, RABGEF1, SETD2, AP2B1,
YWHAQ, ANO10, MFN1, DCAF17, PPP4R2, CLTC, HNRNPK, PPP1R12B, ZFR, MAD1L1, NLN, ATP5PO, MICOS10-NBL1, TMEM181, SHOC2, POLE2, NDEL1, GRIPAP1, CCDC90B, EEA1, ATP6V1H, CHD7, GATAD1, INTS9, CEP152,
KIF14, GNAQ, MACO1, RAB6A, NNT, PCSK6, AAGAB, ZNF143, NEDD4, PDLIM5, ATP6V1B2, PAIP1, DDX1, NPM1, SRCAP, XPOT, TDG, MSL3, ZNRF1, PDS5B, FNTA, LUC7L3, IREB2, OGT, VAPB,
GMEB1, NSMAF, MCM3, KLHL18, TMBIM4, VTI1A, MAGED1, MRTFA, ROCK2, ZNF780A, RHEB, H3-3A, PRPSAP2, PEAK1, CSNK1G3, NCOA4, SNX13, FCHSD2, FECH, RSRP1, PYDC2-AS1, EIF2S3, MFGE8, NEMP1, DCP2,
UBA6-DT, SOS2, WDR36, SLC3A2, PPP6R2, CDKAL1, C2CD5, BCCIP, TENT2, PAK2, XPR1, PFDN1, ZNF670, RRM1, COXFA4, PCBD2, MRPS14, FRRS1, ADNP2, MYCBP2, SUGT1P1, OXNAD1, MED15P9, TMEM59, TERF1,
TTC19, ATP2C1, ACOX1, DEPDC1B, UBR4, JARID2, NDUFS1, KDM1A, UMPS, NR3C1, IARS1, PFKP, CWF19L1, SUDS3, GIGYF2, RAPGEF2, CDC14A, CSE1L, ATM, KATNAL1, SNAPC1, ZNF44, TIAL1, FBXO42, MOB1B,
MMADHC, ROCK1, HOXB7, B4GALT5, ECPAS, RBM33, MIR548XHG, HIPK1, ZNF117, HELLPAR, HS2ST1, PPP2R5E, QPRT, FAM20B, PRDM15, METAP2, ZNF562, TNRC6B, LINC00534, RIMKLB, BLOC1S6, GGNBP2, MUC20-OT1, LINC01237, ZYG11A,
EIF3D, CENPC, STAG3L5P-PVRIG2P-PILRB, TAF15, ZZZ3, CNIH4, CLCN3, HADHA, HIKESHI, PEX14, SMIM8, NEAT1, VPS13B-DT, SLC39A8, EIF3E, KMT2C, SAMD5, CTR9, MBD1, USP16, MTREX, ITPRID2, DDX3X, TNKS2, RUFY3,
KIF13A, LRBA, UBXN7, UBA5, RAD51B, GARS1, EEF1E1-BLOC1S5, ARF6, CHIC2, FNBP1L, ZMYM2, NCOA5, CEP85, UIMC1, RPL17-C18orf32, MAP1B, MRE11, TRIM59-IFT80, STAU1, PATL1, RAD21, NCALD, SH3GL3, RNF145, RPS3,
MIR4307HG, TWSG1, ZNF37BP, P3R3URF-PIK3R3, NDFIP1, RNPC3, FBXO9, GPBP1L1, CPAP, C1GALT1, SMARCAD1, CNTNAP2, LMBR1, SLC25A46, ARHGEF18, TJP2, SP3, CCNC, TFG, UTP6, WASHC4, CENPE, ZCCHC9, PTBP2, PLPBP,
NT5C2, NOL11, SMAD5, FBXO34, DAZAP1, NAT10, NRIP1, RBM39, STIL, AK6, SHCBP1, DUS4L-BCAP29, CEP57L1, NUP62CL, PPFIA1, RPL35A, COPS2, DYNLT1, CNKSR3, PARD6B, PTPN11, HMGB2, RFWD3, PSMB1, GRB10,
SAV1, CTNNB1, KCNQ5, SYDE2, HBE1, SDHAF3, KLHL5, ZCCHC4, GIPC2, CAPZA1, EIF4H, TUT4, LYPLAL1, SBNO1, PABPC1, TLCD4, MYL4, RTTN, WDR12, ZC3H15, SFXN5, SCMH1, ST6GAL1, EPB41, CDK1,
TRIP12, PSEN1, RNF144A, GPHRB, PGGT1B, ZDHHC17, DNA2, DEK, SPPL2A, H2AZ1, FBXO22, HAPSTR1, ESCO1, UBE2F-SCLY, WDR47, CDK12, PPP2CA, FANCD2, RBM34, CCNB1IP1, ARHGAP19-SLIT1, FMR1, PHF21A, CFLAR, UGCG,
DROSHA, FOXK2, NEDD8, RPS16, EIF1AX, RLF, MITD1, NKAPD1, SLTM, AMMECR1, SEC22A, TAF1A, ZNF626, NCOA3, ZNF850, ACADM, KLHL15, HMGCR, B3GALNT2, DGKE, NFXL1, DPH2, VPS8, GTF2H2, SLC60A2,
DENR, FPGT, TOP1, DCUN1D5, PAICS, EIF4A3, LAMTOR5, AK3, NCAM2, CEP57, PRRC2C, ANAPC4, TMEM267, ZFPM2, NDUFA10, ABL2, RPRD1A, GSK3B, NCAPG2, G2E3, CKS2, CDK17, ZNG1B, ZNF10, CLINT1,
SORCS1, PRDM2, VCPKMT, MYO1C, PRKCB, C5orf24, ZNF326, NMU, SIRT1, MTPAP, EVI5, PPP1CC, ANKRD13A, ENOPH1, USP7, DNAJC6, CCDC82, DDX42, OSBPL3, SLC35A3, TAOK3, CCNL2, CCAR1, AP1G1, MIGA1,
LAMP2, DIP2B, ZNF518A, SERP1, ATPSCKMT, HPCAL1, PDSS2, UBE2J2, DCP1A, DCAF10, RPL36A, SELENOOLP, SMAD2, XRCC2, LEMD3, YPEL5, EEF1E1, TYW5, SNHG32, CHD1L, FIRRM, ATP6AP1L, CLEC3B, C2orf42, TNKS,
GOLGB1, ENY2, CDH24, ARRB1, RNF168, DNAAF4-CCPG1, SORT1, RASA1, IPO8, FAM76B, SNX1, CUTALP, L2HGDH, LINC01090, IGF2BP1, USP12, COP1, LUC7L2, PIKFYVE, ACP1, IGF2BP2, ERGIC2, CSAD, PWP1, PPME1,
LTBP1, CMAS, MDM4, PACS1, TGDS, CCPG1, GABPB1, CDC73, ACIN1, PPP3CB, ASPM, SLC20A2, LETMD1, CYRIB, CPED1, UTP18, SLC39A10, XYLB, CENPP, RPS6KA3, NAA11, DICER1, ANP32B, N4BP2L2-IT2, SLF1,
SCFD2, IBTK, FBXO28, EOLA2-DT, RBM8A, DDX6, USP42, NABP1, ACBD3, SEC61A1, UBA6, ATG2B, PPP2R5A, PCID2, EFTUD2, MKRN3, TPTEP1, EFCAB13, VPS41, TMEM41B, RTCA, EZR, KPNA3, METAP1, DUS4L,
BKGD, SLC7A11, ING5, SNRNP200, KHDRBS1, VPS13A, LRRC70, ELK4, BLM, FAM3C, HDLBP, ZNF431, TM9SF3, POLR1HASP, LYRM4, DCAF6, FMNL3, PNPLA8, KCNMB2-AS1, CNOT6L, GMNN, PURPL, SF3B3, TMF1, KRIT1,
NEK1, ZNF354B, LYN, TRIM25, SEC31A, PTTG1, SRSF4, DHRSX, ATG13, ATP5MF, PRPF38B, PI4K2B, TASOR2, AGK, SLC33A1, GOLGA8A, NEDD1, CTNNBL1, ATXN2, SSX2IP, ARMC10, MAN1A2, SUPT5H, GTF2A1, POLR2B,
CLOCK, KCNMB3, USP8, MIB1, PTPN4, ARAF, CNBP, GOPC, CRPPA, SNHG6, RAB21, SH2B3, NUP93, NRDC, SDCCAG8, ABHD18, TRG-AS1, WDR5, RPS12, SLC25A37, MLH1, PAPOLA, ATIC, PPP3CC, GNAI3,
KLHL23, LIN52, EIF3B, RAD51AP1, WDR26, EBAG9, RP9P, RBL1, LONRF3, AGPS, PHIP, DHX29, ILF2, TNFRSF10A-DT, GTF2IRD1, SLC35E3, STMN1, RER1, RNF34, ZCCHC7, PIGS, ZFP91, CHD8, PMPCB, PAFAH1B2,
RPE, HSPA1B, SLC20A1, SPOP, MOB1A, MATR3, MPC1, ST7, ARHGAP11A-SCG5, DDX17, VWDE, CYLD, RAB1A, TYW1, COMMD3-BMI1, SEC24A, AP4E1, VPS13B, CDYL, CNST, GPBP1, ZNF207, BRWD1, BPTF, UHMK1,
RCC1, KLHDC4, FGF13, LSM14A, NASP, RNF130, RARS2, CAND1, TBC1D5, PLCL1, LINC01606, TCF4, ERV3-1, ADAMTS3, HSD17B11, YIPF6, PAFAH1B1, NEK7, XKR3, TOP2A, EIF5, PRP4K, KCTD13, RPS15A, FADS2,
BRWD1-IT1, ADD1, SLC35F5, ARHGAP11B, EPG5, ANKIB1, GTF3A, AKR1C1, MTERF4, PPA2, RPL21, RSBN1L, SUZ12P1, RNF217, TTC13, FAM222B, HMGN4, RAD50, ZEB1, ADAM10, XPO1, RBAK-RBAKDN, ANAPC7, ZNF782, NAP1L1,
TMA16, PRPF39, RNF19A, IP6K2, HSPA14, MRPS6, SLC30A7, GPATCH8, VPS13C, ZNF84, KIF11, CTSC, LTN1, CMSS1, TNFSF4, TBC1D23, FGFR1OP2, TMCO1, RNF216, MTF2, USP22, FANCC, ZBTB10, ARFGEF2, ZNF841,
PNRC2, AZIN1, BIVM, EIF4A2, ZNF197, SRSF5, LINC01811, CLN6, MED1, EML4, HP1BP3, KPNA1, SECISBP2L, DSCC1, VDAC1, TFB2M, MITF, BRD2, UFL1, SFXN1, METTL2A, RAP1A, TARDBP, TRAPPC6B, ABHD3,
ZKSCAN3, NUP214, ARL15, OLA1, UBE4B, ZNF789, ZC3H7A, IMMP2L, LINC02327, TTC14, NDC80, YY1, BRWD3, DAZAP2, NDC1, SNRPA1, RBM12, SPAG9, COCH, IPMK, SMURF2, PUS7, HARS2, FTX, GADD45A,
SOS1, SF1, ZMYM6, SLC25A24P1, CCNA2, SAGE1, CSAG1, ANKRD13C, PYM1, ARIH1, TNPO3, VRK1, ZYX, STX17, EPIC1, G3BP1, YAF2, CDK8, ORC5, ARHGAP6, DNAJC13, RHOQ, CXCL2, CHCHD3, CNOT8,
TBC1D22A, PIK3R3, HIRA, SMPD4P1, PIP4K2A, BBS4, TRA2A, FAF1, SFSWAP, WTAP, ZNF519, MPHOSPH10, FAR2P4, ASAH1, BPHL, OSBPL9, USP3, USP34, DCUN1D4, COG2, NT5C3A, CHD1, PEX1, DMTF1, HMBOX1,
SARS1, DCBLD2, FANCL, POLQ, SH3GLB1, PHF6, PPM1E, NCKAP1L, RAB18, HIBADH, FOXN2, UTP15, EEIG2, ATR, TVP23C-CDRT4, ABI1, ANXA2, PRKAR1A, TMEM209, ZNF830, HSPA5, SPAST, TFAM, TBC1D32, LINC01687,
TBCA, KIAA0232, SUN1, CHD2, POLE4, CWF19L2, RBM5, SNRK, LINC00662, RAD54B, FSIP2-AS1, ARCN1, FAM193A, ZNF385D-AS1, UBXN4, TOMM20, VEZF1, TUBGCP5, RPRD2, AAK1, TCF12, STYX, NUP98, FAN1, RTN4,
MYSM1, CEP97, CAPRIN2, HSPE1, TUBA1B, POLD3, THRAP3, NIN, HNRNPD, MSH3, CLDND1, UAP1, RFC3, CLCN5, DAP3, MAEA, SDCBP, PSMC6, FBXW2, CMC1, TTC28-AS1, CREB3L2, DUSP11, MBTPS1, RPL15,
EXO1, FAM230C, KMT5B, GCN1, OXSR1, RBBP8, CCDC144NL, SLC10A7, SMARCA5, TSC1, NONO, ACTR3, CHKA, USP25, PPP2R2D, TCP1, NBR2, TFDP2, CCDC14, SLK, INTS13, PDE7A, NIPSNAP2, PRKAR2B, CD47,
GNB1, CHCHD6, ZNF577, MIA3, ANKLE2, YTHDF3, ZNF721, LINC-PINT, MNAT1, ZC3H8, MCM8, ZHX1-C8orf76, MRPL30, IL6ST, TET2, OGA, SLC71A1, TASP1, PLD1, RIC1, ASPH, NBL1, NEDD8-MDP1, NAXD, GABPB1-IT1,
RANBP1, RNASEH2B, LINC00922, MYLIP, PSMD14, CCNY, TBP, RNF111, NUP35, GAB2, PLSCR1, ST7L, RRP8, DBF4, ETNK1, CDKN2AIP, DLD, NOM1, USP38, ZNF33A, KNTC1, PRRC2A, HELZ, LYRM7, KATNA1,
SPIDR, PHF13, CEP72, FAM199X, SINHCAF, KDM4C, AP1S2, KCTD3, RPP30, COMMD10, CSTF3, TSLIG3B, ATRX, DLG1, RNF44, ANK1, NIBAN1, SLC25A21, COG6, DPY19L3, ETF1, LSG1, SMAD4, MPHOSPH6, RALA,
NAMPT, LARP1, PIP4K2C, HACE1, SGK1, UBL7-DT, C6orf89, EIF3J, GARS1-DT, ATF1, AGBL3, SEPTIN2, ZNF189, TUSC3, RAC1, NPLOC4, GAS5, RAB3GAP2, AHI1, SMC3, NUP42, COMT, GTPBP4, PHF7, YTHDF1
